# NFKB1 (nuclear factor kappa B subunit 1) (part 6 of 8)

Organism: Homo sapiens
Source: GTRD 20.06
Method: at least one ChIP-seq meta-cluster of the factor in the promoter, -1000 to +100 bp from the transcription start site

Bound genes, continued:
SFR1 ENSG00000269961 AMOT LINC02981 DDX49 KRT8P37 CHI3L1 NDUFA11 PSMD12 LOC105373390 PCLAF UVRAG AIRE MTFR1 SNAPC5 LOC124904522 ENSG00000216519 ENSG00000183674 OSBPL11 CYFIP2 CD8A EDA2R RNA5SP465 GRIK4 LINC01625
ENSG00000251604 ENSG00000254103 GSK3B-DT ELOVL2 OR5AS1 SPTY2D1 ENSG00000262660 FARSA AKIRIN2 PSG1 TSC2 ESCO2 AP001381.1 ENSG00000235669 ZNF584 TNS1-AS1 CXCR1 AP000919.4 LOC124900399 LINC00051 WDR48 EPCIP-AS1 ST13 ENSG00000273179 MAN2B1
HTT-AS RPS7P12 ENSG00000261017 AC090360.1 ALDH3A2 B3GALT5-AS1 AC106739.1 CTNNBL1 DGUOK MAD2L1 PCCA KIF2C MMADHC C10orf67 EIF2S2 TNKS HSPA14 C4orf46 AL365356.4 STARD10 WNT10B AP2B1 ENSG00000232073 CPNE7 CACNB3
HHAT ENSG00000256643 ENSG00000004866 RNA5SP38 ENSG00000174325 ENSG00000234984 SLC25A51 TNFRSF9 UBE2V1 ANKRD13C-DT TTC39A ZSWIM9 CDRT15P3 FAAH2 TRPM4 NFIA-AS1 TRA2B ENSG00000261067 XPO5 STX16-NPEPL1 DTD1 SULF2 PARVG OOSP2 LINC00454
NEK9 UMODL1 ELAPOR1 AL451127.1 ENSG00000244076 AC011611.2 RICTOR RNU7-77P COX6B1P7 FBXO8 LINC01433 PHOSPHO1 MIR4769 TCEANC STS CRP CBLN3 KDM4B ENSG00000278400 AL160291.1 NICOL1 MARVELD3 ENSG00000280186 PSMA5 MAPK6
CT62 RNY1 ZBED11 CAV2-DT NOSIP OXSR1 ZNF326 SYN1 CADM3 IGHV4-39 NEDD8-MDP1 GGCX ENSG00000259467 ENSG00000283518 SOD1 NEK4P2 ENSG00000237126 LOC643014 AL161729.1 CDK5 TUBB6 TXNRD3NB KLHL13 AC021491.1 PPIH
ENSG00000229519 ATP9B AC008897.2 UBE2D3 HCLS1 IL32 MYO5A RNU6-933P MDC1 AC093496.1 PSMD2 ENSG00000231424 GMDS OBSCN LGI4 TBC1D10A ITGB1 RPL31P43 AC008507.2 AC073657.1 RASSF6 LYRM7 AC091564.6 SNX17 KRT5
LINC02434 UBE2Q2 LRRC59 LASP1NB RBM20 LINC01583 AC005703.2 TENT4B TMEM41B LOC780529 AL451042.1 RNVU1-4 VPS54 BCAS4 LINC00871 OSBPL7 NUDT15 AC015819.2 RPS20P9 DYNLT2B FPR2 RNF34 RACGAP1 ASB5 MRPL3
MIR4441 AL161757.3 LSM6 ONECUT1 RAP1GAP GMNC THUMPD2 ENSG00000203497 RNA5SP333 SF3A3 EGLN1 CFAP36 ENSG00000270690 DERL3 AC015936.2 MIR643 GATA4 INPP5B GRSF1 CHRM2 WBP1 AC130371.2 ENSG00000185960 MARK3 SNRK
POLK TRIO TNFRSF14 MAD1L1 ENSG00000218976 RNY3 NDUFB7 AF111167.1 AC074050.2 AL355303.1 POLQ TMEM221 GYG1 AC114803.1 AC008663.1 ZNF594-DT TTLL3 ENSG00000241879 RNU6-1337P RNU6-1007P ENSG00000249372 ENSG00000224318 SPG11 ZNF10 LINC01535
MTND2P20 WDR53P1 MTMR9 ENSG00000272662 ENSG00000260479 ENSG00000213478 ENSG00000224711 HOXC8 DARS2 ARL5AP3 MIR7159 C11orf68 ENSG00000255966 NOTCH4 AP003086.1 RN7SKP49 LLPH-DT MT-TF ROGDI GALNT10 HECTD2 ANKRD44-IT1 PRLR RPS2 AC008035.1
ARK2N ENSG00000262001 ENSG00000228288 KRTAP21-3 ENSG00000259424 OGT RASGRF1 KMT2B SNX15 HIF1AN LOC101928008 MS4A14 EZR SOX17 ENSG00000249545 ENSG00000267778 AL391336.1 ZNF239 MIR4519 ENSG00000239227 HNRNPA1L2 LINC01350 RNASEH1-DT SCARNA3 KRT8P11
MIR6078 LRRC73 MIR1202 FIGNL1 KIF14 PARD6A SOWAHD ENSG00000272752 ERO1B ENSG00000256514 ENSG00000260219 Z73495.1 PSMC2P2 NUDCD3 AC084756.1 ENSG00000231827 BNIP3L ENSG00000253655 EIF4G2 TMEM14C LOXL3 ITFG2 ZC3H7B UBE2D4 PELP1-DT
GLDN FAAP20 DPY19L1 ENSG00000226117 ENSG00000270912 RNU5F-1 ENSG00000263219 ANKRD24 MRE11 ENSG00000234233 RRM2 ENSG00000264545 TTBK2 RALY MIR4536-1 MIR3944 TP53I3 PRKCA RNA5SP369 CLVS1 C19orf48P MIR6799 RTL6 KRT81 RPL36P10
AC139887.1 LINC02987 F8A1 CNIH2 GYS1 ENSG00000244286 NANOS3 MIR6860 AP2A1 LOC124903099 ENSG00000256742 HSPA13 PRELID2 HAPLN1 TXNRD1 ENSG00000278513 ENSG00000231802 RAD51 NTRK3 GFM2 ENSG00000253563 LRRC77P CARF RPP38 FAM32A
MIR3662 PNLIP ABI1 LOC107984010 USH1C COMMD7 PDLIM1P4 SLC17A1 ENSG00000272916 LOC105370532 GGACT ZNF317 LINC02274 TTC6 CAMTA2 RFWD3 KIAA2013P1 PATZ1 ENSG00000262420 AC245187.1 ELOB PIK3IP1 CRIPT ENSG00000237854 LOC101929470
AC093810.1 AC025262.1 POLR2D ENSG00000251405 AL353803.4 ERICH6 ABCA8 CLCA2 COP1P1 SSPOP ZNF680 CASC3 RPL18A TSPOAP1 SPACA6 NUCLEOLIN GRIP1 TH DGLUCY IGHMBP2 RN7SL58P ZDBF2 AC114928.1 ZNF704 ENSG00000278880
LINC02709 ENSG00000199622 AL353622.2 EVX1-AS CHMP1B WIPI1 BIN1 OR5BC1P EPB41L4B ZCCHC7 CNTD1 MMP20 VTRNA1-2 CHPF2 SPEG LARGE1 LGR4 ENSG00000248854 SAA4 ENSG00000239253 OR5BL1P NTNG1 PIK3C2B RNA5SP427 MTDH
PIGO ENSG00000254456 ARPC3 ENSG00000256948 ENSG00000250156 ENSG00000259826 ENSG00000279542 SNX14 RNU7-180P SIAE AC010207.1 NFATC1 MICB HSPE1 MFAP3 AC018926.2 AC069280.1 PSMC2 JMJD4 DPY19L4P1 SERPIND1 NPC1 ARRDC3 SNHG7 SUSD2
OTUD5 ENTPD7 ENSG00000237629 ZNF408 SWI5 MIR4736 RNU1-18P TMEM258 ENSG00000279697 GRAMD2B ENSG00000280339 SLC12A2-DT PROSER2-AS1 OSTCP1 AC025278.1 FBXO43 ATF6 IL1RN ENSG00000233246 ENSG00000236277 PROSER3 TOB2 GTF3C5 PCAT19 ENSG00000149557
ENSG00000267691 STARD4 ENSG00000263307 PTDSS1 EHMT2 MTTP CCNQ ARHGAP26 AL358115.1 COL14A1 ANKHD1 AC005277.1 ENSG00000277577 TUBB4BP8 WDR36 FBXL19 PCSK2 ANTKMT EEF1B2P7 ENSG00000215440 SNHG32 HLA-DQB1 ATP6V1G3 RNU6-744P MAPK11
POLE4 AC099509.2 ENSG00000231799 AC092279.1 RN7SL688P ENSG00000283679 MPI A1BG-AS1 AP005131.2 CCL20 ENSG00000260526 EMC9 BMPR1B VLDLR BCAS2 ZFYVE28 LINC02305 RPL15P20 FSTL1 LNCMB1 TRIR ANK3 ESYT1 VEGFC ENSG00000199815
ENSG00000280326 OR6M1 LINC02352 DLK1 OPALIN GAPVD1 MICU2 SLC19A1 ANKRD42 ENSG00000279907 ENSG00000251261 TEAD1 RTCB DLG1-AS1 MAP3K21 ENSG00000260766 PARP11 DTNA-AS1 LINC02426 TDP2 MIR3115 AC008655.1 DERL2 AL021878.2 SYTL4
AL050403.2 CDK4 SYCP2 NACC1 DTWD1 LSM5 MCM10 MDP1 AC025252.1 MIR562 ENSG00000224906 URI1 RNA5SP146 AL136172.1 USP51 PLEKHA4 CD200R1 RNU7-116P LOC100420214 ENSG00000231102 CDK7 BDNF ENSG00000237528 NT5C1A RTL8A
ENSG00000176933 ENSG00000236591 SHLD1 ENSG00000244652 FAM120C OSBPL9 TOMM22 ENSG00000238324 PRKAB1 HIVEP2 RPL7AP48 PER2 MIR1245A NPTX1 EHBP1 CLDN18 ENSG00000234315 SERPINB8 ENSG00000239280 POPDC3 ENSG00000251032 ENSG00000255200 MTIF2 PCDHGB9P MAP3K2-DT
AC126178.1 RAVER1 MCOLN1 SLC6A6 TPPP2 ENSG00000185031 ENSG00000225672 LOC124900530 EIF4EBP2 FYTTD1 PIK3CA BMP7 LMTK3 SIPA1L2 CSNK1A1P1 ALOX12B LINC01303 SHISAL2B ENSG00000279333 GRWD1 ENSG00000267475 VCF2 NFIB AL512506.1 FBLN7
RUFY1 LOC124905013 ARMCX4 C16orf46 EXOSC8 LINC02380 ENSG00000279235 ENSG00000244144 PDCD2L CYBA ENSG00000241690 ENSG00000279992 RNA5SP294 ENSG00000248351 ENSG00000267228 ENSG00000218483 GMFG ALOX5 ARHGEF25 WFDC11 POR ZNF738 CD93 OIP5 AL157392.3
PRSS8 ENSG00000271086 ENSG00000262583 AL135924.2 LOC105370969 LOC100420572 ENSG00000260342 ENSG00000231160 OR4C46 CLASP1 ENSG00000244273 CD63-AS1 STMN1 ENSG00000268205 CDC20B SIRT1 AC125613.1 POLDIP3 ENSG00000257389 ENSG00000223428 ENSG00000244627 ENSG00000258529 MIR1278 MSX1 ENSG00000224647
AL445193.2 SREK1 COX6A1P7 ENSG00000254791 SNX3 ENSG00000254607 RDH5 ARSA MKI67 ENSG00000261884 AL133268.3 ENSG00000259918 PRL TAMM41 CD47 AC004147.1 ATF3 ITM2A SUGT1P4-STRA6LP-CCDC180 FCRL1 AC010680.5 ENSG00000228167 RIMKLB CTBP1 ENSG00000232610
UBE2L6 LIAS PRKAR2A-AS1 ENSG00000259280 PMS2 NQO2-AS1 RIMS1 THBS2 RAD54L2 AC132872.1 VCF1 MIR3910-1 MIR142HG LINC02454 SCIRT AC084757.2 CDHR1 TBC1D16 ITPKB-IT1 TRIM3 ENSG00000279392 ENSG00000223734 ENSG00000229670 PHAX ITPKC
MELTF STARD13-AS SKP1P5 ZNF256 ENSG00000279368 DCTN1 PDLIM3 ENSG00000255045 RNVU1-15 ENSG00000224063 DCP2 SUPT5H SYNE3-AS1 AC128685.1 AC007403.1 TUBGCP2 TLR6 CWH43 PIP5K1A OTULIN PTPRZ1 PCDHA4 BICDL1 TIMM22 CNRIP1
DOLPP1 HNF4G RAD54L TCP1P3 EIF4G3 RPS10P30 ASB2 AC026347.1 MS4A6E AC087741.2 CDV3 ARHGAP10 UNC119 HEXB RDH10-AS1 ABAT ENSG00000230165 LYZL6 MED30 ENSG00000280153 NDUFB2P1 HDHD5 TAMALIN ZBED3-AS1 AC022201.1
RNPEPL1 SLC25A11 KANSL2 INHBB MBD5 CDK12 ENSG00000256248 PPP2R2D ENSG00000279250 TICAM1 ARL6IP6 ENSG00000229989 TRIM55 AC092718.5 AKR1E2 AC135012.1 AC093249.2 ENSG00000212541 CYP11B1 NEMF MTCO3P44 IGSF23 CBX3P2 RARG LMO1
ECT2 KRT8 GIGYF1 HSPD1P5 BICDL2 EPB41L3 SNHG17 CFAP47 RNU6-1264P CAGE1 TAT-AS1 PRR18 SMURF1 PRKCH ENSG00000273595 PRICKLE2-AS3 ENSG00000248537 HCG27 PPIG PPP1R26P1 LIG4 RALYL SAAL1 LONRF1 CXCR6
MAP4K3 AL354696.1 AOAH RNA5SP444 ESAM KDM6B ENSG00000248121 MIR3124 LOC375196 RAB2B ENSG00000258440 SNORD124 TAB3 AC093297.1 ENSG00000183122 RPRD2 NCAPH2 TOMM20L FNTA AXIN1 TMPRSS11BNL AL162426.1 RNA5SP46 SMARCA5 ENSG00000256378
FRRS1 MZT1 DSN1 CEBPA-DT SPC25 RPL35A AC243773.1 REN AC108868.2 ENSG00000227436 MACROD1 MIR449A SNAP23P1 TRDV3 ATP11B PLCD3 LAPTM4A RUSF1-DT EIF3E ENSG00000225344 MC5R CDCP1 RN7SKP192 ENSG00000239503 PLCXD2
TRPC4 FTCD-AS1 MIR3126 PPAN PTPRO ENSG00000213667 TTC23L-AS1 ENSG00000181741 MAP3K4 PPCDC ENSG00000235088 TIMM10 ENSG00000224039 HNRNPAB FAM50B LOC124901449 MYH10 HBG2 RPS6P14 ENSG00000228144 ALG10B LINC00881 ARL4D ZNF582 TAPT1
LOC105374516 DAP-DT ENSG00000218313 TBC1D15 CALCOCO2 HAL MYZAP TUBB2A AC012653.2 CBR3 ZNF764 MFSD2A PC C9orf152 ENSG00000224822 ATP7A AURKA CLMB LINC01450 SRD5A2P1 SOX2 ENSG00000224069 FN3K LBHD1 RPP25L
LINC01159 GNE IDH1-AS1 FUT3 AP000777.1 AC093281.1 LOXHD1 TRIML2 AP4B1 AC109322.1 ENSG00000225787 ZNF304 MIR5585 ENSG00000178882 TMX2-CTNND1 ANAPC7 ATP13A5 UGGT2 H2AC12 AKAP1-DT PPT2 TCIRG1 AC009570.1 RPS7P3 IFT74
MPND CCDC138 LINC02791 SLFN12 AP002856.2 AL355773.1 RABGEF1 MYADM RNU6-542P CDKN2B TOR1AIP2 RPN2 RMDN2 ENSG00000232947 CCDC85C CCDC93 IBTK GSTP1 ENSG00000258012 PRSS27 GNAO1-DT BX890604.1 PLEKHG7 AC105935.1 ENSG00000229020
SP3 GPD2 DPH7 MPZL2 LINC01029 ENSG00000280916 ACTG1 CLECL1P NOB1 PPAN-P2RY11 ENSG00000271464 RIMBP2 ODAD3 CLK4 CENPL TM9SF3 ACSF3 CLEC4OP IGHVIII-26-1 MAN2A1 AKR1B1 FBXO22 PLK3 RHOF ETV2
RNU7-70P SOWAHB PA2G4 WDR6 DPM2 U91324.1 ZNF77 OR10D1P ANKRD13B HIP1R SPCS3-AS1 UQCR10 PPP2R1A TDRKH SLC60A2-DT LOC105369908 IL1R1 LOC100130801 ENSG00000218980 ITGA4 EDDM3A PTPRE RPS15AP25 CSGALNACT1-AS1 HOXB7
ZKSCAN1 PAIP1 OR9G2P ENSG00000258048 SNORA24 SLC16A1 TBC1D8 NOL8P1 SAMM50 CDC42SE1 RRS1-DT ENSG00000275559 COLCA1 ATP11A ENSG00000233717 ENSG00000255093 CFAP298-TCP10L CCDC42 VEGFA PYCR1 LCDR ENSG00000260702 ERFE MIR1285-1 MEIOC
RPL15P3 MAN2A2 AP003471.1 LINC03100 ENSG00000261299 H2BC3 RPTOR SEPTIN12 SNORA28 AC144521.1 AC064807.4 TMCC3 RPS3AP21 RFT1 ENSG00000279584 RNU6-495P ENSG00000252719 COPS7B LOC124900186 AP005062.1 ENSG00000223653 ENSG00000271278 ATP6V0D2 AMZ2 ENSG00000244879
ENSG00000272927 ENSG00000279675 DBNDD2 SNX10 GALNS SNX20 OSTM1 SHROOM2 ENSG00000203321 AC003991.1 NCBP2AS2 MTFMT NCK2 ENSG00000274310 ENSG00000203416 RPL4P6 ZNF778-DT AC078909.2 OR5B17 FBL HACL1 RSBN1L C3orf18 RRAGD KDM4D
GNPAT ENSG00000256968 ALDH7A1P2 LINC01635 AC027031.2 ST3GAL3 TMEM44 UBE2W TIMM23B ENSG00000272994 AL451140.1 LGALS8-AS1 ABI3BP OR52B4 UGT1A4 AC092620.1 ENSG00000225098 DYNLT3 MIR221 HAVCR1 ACSL4 PI4KB SMO FOXP4 PACRG-AS3
USPL1 AC025183.3 ENSG00000246250 AC068620.2 ENSG00000231808 MZT2B HNRNPA2B1 USP6NL ENSG00000224232 BRINP1 SAXO3 OLFM3 ENSG00000253723 RPL26P5 PIN1 AL807740.1 HGSNAT MIR605 UBL7 RNA5SP411 ENSG00000281205 ENSG00000224358 FKBP8 RPL21P29 GNAS-AS1
ACTL6A IGSF21 C1orf146 DNAH3 C10orf88 CIRBP DIP2C ANAPC13 PIGK APC2 SLC25A19 ENSG00000278498 PRSS47P RPL12P22 CCDC83 SECISBP2 TTLL9 MUS81 PCDHB11 MFSD11 ENSG00000214439 CBR3-AS1 IGHVIII-67-4 UNC45B UBE2N
HLA-G ENSG00000279748 UBTF EPS8L2 NDST3 RPL23AP28 RPGRIP1 CEBPZ ASIC1 GPR108 POLR1C RPL7AP44 HOOK1 RN7SL449P ENSG00000256083 ENSG00000235319 ENSG00000266865 PHF13 KLF11 PHF20 SPA17 ZNF592 ENSG00000261727 ZNF146 ENSG00000268266
ENSG00000255819 PIH1D2 PSMD8 ZP1 ELP6 CUL1 PAN3 ST7-OT4 ARMCX3 ENSG00000266256 KDM4C SLC22A1 ENSG00000224231 ENSG00000280406 EPS8 ARFGEF1-DT VKORC1 SACK1G SHKBP1 LINC02458 ENSG00000259867 TPPP IDI1 PAICS TBC1D30
AL589765.6 ARGLU1 PPRC1 KANSL1 PRDX2 GALNT2 AL390778.1 PCDHB7 MDH1B PTP4A2 MIR4449 AC108673.3 MIR3679 BACH2 H2BC7 YBEY ENSG00000236862 GCNT2P1 FBN2 SPRY4 SPOP DEGS1 AC005034.2 NDOR1 ITK
TLE3 ENSG00000188086 GARIN1B HSPA5 ENSG00000235729 AC009133.4 NRG1 POLR1G EBNA1BP2 AC110597.3 PNISR ENSG00000258790 AC003102.1 ERVH48-1 ZNF395 ENSG00000182109 ANKRD55 LINC01486 NDEL1 LINC02328 ENSG00000243300 RNU1-146P AC133550.2 ENSG00000272192 AC009269.3
ENSG00000234967 NISCH DOCK11 LOC102467226 ENSG00000251368 ENSG00000218682 MTND4LP2 HECW2 SNORA5C MICOS13 RPL23AP18 ISCA1 NAA60 GCC1 HSPBAP1 GABARAP LOC100996660 CTBS RNU6-43P MAML2 AL355482.1 ENSG00000229291 ENSG00000260249 JRK POU3F2
AC114956.3 C3orf22 NKTR IRGQ ENSG00000240291 LINC01133 AL121885.3 RIMS3 EDRF1 NAB1 ENSG00000227141 NR1D1 GNLY LRRC20 AC005332.4 B3GNT7 RSL24D1P3 WAS SNRPA CFDP1 ENSG00000274605 C16orf86 C17orf113 ETHE1 RPSAP43
PI16 SAMD3 RNU6-947P MIR1277 C4BPAP2 GNG5 ERI3 ENSG00000279594 SIPA1L1 ZNF433 ENSG00000233858 SETD9 HS2ST1 EPGN ZBED5 LINC00561 BFSP2 ENSG00000223993 NUDT22 RABGAP1L-DT PTK7 TCP11L1 CETN1 SLF2 LINC02744
ENSG00000228121 RPS6P23 MIR181B2 TMEM167A RPL17P18 TFIP11 ENSG00000249820 MKLN1 WDHD1 ENSG00000280778 SLC25A43 PRPF40B USP46 CFAP161 NCOA2 SLCO3A1 RN7SKP38 ARL16 ENSG00000271400 ANKRD28 ENSG00000270008 BOLA3 MTCH2 ENSG00000267168 HYI
ENSG00000249743 TBC1D29P KCNC4 ENSG00000248117 ENSG00000225448 MRPL51 MIR758 SNORD66 RNU4-64P FKBP2 EYA2-AS1 ENSG00000227054 CD58 ENSG00000273341 CALCRL PRICKLE3 KDM7A-DT SLC16A14 ENSG00000223768 AC090286.1 RNU6-886P LOC646012 RN7SL693P APRT LINC01247
ENSG00000254536 MYG1 H3C4 PDE4A AL139807.1 AC112907.3 CPB1 ENSG00000228453 MIR3160-1 NR6A1 BPGM ENSG00000225249 CDK10 RNU6-753P ZNF282 SPATA8-AS1 DNAAF6 ENSG00000236459 ZNF143-AS1 VCX3A ENSG00000282993 LOC124902079 UTP20 RNA5SP21 HAR1B
HSD17B7P2 NRSN2 RNU6-442P BAK1 RNU7-54P ENSG00000278665 LMF2 LOC124901355 LOC105370921 WDR70P1 AGGF1P9 ENSG00000205794 MED31 TRBV11-1 PIRAT1 SLC25A12 MCF2L2 EXTL3-AS1 AC034102.3 DCUN1D2 EMSY-DT PARG TBX15 MIR4752 RNF38
DTYMK ENSG00000230533 CEBPB ENSG00000133808 PRSS3 BET1L GPAT3 AC019197.1 CCNYL1 ABCB1 ADGRL2 AC104063.1 AC093865.1 VPS8 VDAC3 PRDX6-AS1 GATA3 ENSG00000232437 ENSG00000220412 LINC02679 TDRKH-AS1 NCF2 RAPGEFL1 RRBP1 CALD1
IGF1R ENSG00000279306 ENSG00000257497 TESK1 DNAJC9-AS1 DGAT2 MTHFD2L TBC1D31 ZCWPW2 ENSG00000256717 SEPSECS ROS1 AC068234.3 UQCRBP2 SIDT1 ENSG00000232467 CORO6 SRSF11 CADM4 OTULINL RGS6 PITPNA UNKL-AS1 LOC107986749 BRF1
ENSG00000219375 AC068944.1 AC025174.1 GPSM2 KLHDC10 GSDMA MIR4463 ZSCAN18 OR2Q1P ENSG00000255188 HOXA11-AS RNU2-46P EIF4B MFGE8 AL445493.2 DNAJC2 GLULP1 RNU4-68P SNORA71D HSPA1L RWDD4 ENSG00000224795 NOD1 DPY19L2P2 DNAJA1
CYP4F3 H3P3 HMGB1P31 EVI5 ENSG00000280304 TMEM79 COX17 AC008992.1 ENSG00000259380 H2BC8 MTND4P12 CNTNAP1 ISYNA1P1 PDZK1IP1 ATRAID LGALS9 GRM7-AS3 CAMSAP2 MIR7-3 AC026320.1 DUSP12 SHROOM1 GABRB2 RPL10P15 TIGD4
LLGL1 FBXW8 RPLP0 NUDT6 PPFIA4 PLEKHJ1 KRT8P52 TNIP1 LSM14B ENSG00000267292 SLC26A11 ENSG00000255513 AQP3 CCNH AC013394.1 ENSG00000228292 LAPTM4B RN7SKP135 CBX1 ENSG00000200649 ATP1A1 SPATA20 LINC02499 ENSG00000225975 RPS29
ENSG00000232528 CDH19 SLC37A1 FKBP15 ENSG00000255370 LOC101928016 UFSP2 TMEM123 PDLIM4 ENSG00000226412 LINC02624 ENSG00000248930 DAAM1 FAABTP COPZ1 RPSAP54 LACTB ADNP2 EIF2B4 CETN3 AC104564.2 ENSG00000251435 LINC02829 ITGA9 ENSG00000268997
AGR2 AL035461.2 SNORD110 MIR6795 URAHP DENND4B ENSG00000203441 SNORD3J HNRNPA3P10 AC048341.2 KRT18P63 TMEM225B HEY2-AS1 Z98884.1 ADAMTS10 ANKLE2 SOX13 SRGAP1 ARHGAP28 WASL NHSL3 RNU6-1013P RCSD1 LINC01028 KRT18P49
DNASE1L2 LINC02846 RMI2 GPR180 AC246785.3 THOP1 CEACAM19 RNU4-17P SLIT2 COL27A1 PITPNM2 RHNO1 PLEKHG6 KIAA2012-AS1 XBP1 AKAP6 AGPAT1 TMEM91 ENSG00000230521 PLBD1-AS1 ARHGAP9 ENSG00000271198 SERPINB7 ENSG00000234862 YWHAQP10
RPL21 ITGAV AC016949.1 ENSG00000224467 JPT1 ENSG00000224758 ADAMTS12 AC245748.3 ZFP82 ENSG00000271335 PRM1 AC015912.1 LARP7 MTCO1P23 KRT17 HORMAD2 CELF5 ALDH2 ABCA17P TEX26-AS2 KLF8 LINC00943 GALNT12 GALE ENSG00000270729
OR51A5P NABP1 TRMT44 ZNF691 SERTAD2 GPHRA IGLV9-49 FAM171A1 LMO3 ENSG00000239809 ENSG00000236542 ANP32E ENSG00000234689 ENSG00000206549 CPNE1 FCRL5 PRKG1 CHD7 LINC01742 TRAF5 TUSC3 RNY4P18 AL731568.1 CDC42BPA ARV1
CHTF18 SGO1P1 AGO3 RNU6-406P MGAT5B NUDT2 ENSG00000260274 ENSG00000254483 CST11 PSMD11 NTM-AS3 CKLF-CMTM1 AC012368.2 ZSCAN21 ST3GAL1 ENSG00000269181 SESTD1 RNF152 HOXB9 RNU7-99P TCF3 PCAT7 MIR128-1 LINC02168 ZNF837
RPL7AP25 HTR3E MIR3945HG ENSG00000236176 IGHVIII-13-1 TAOK1 IST1 YOD1 ADGRB2 LINC02527 FBXO41 TMEM147 FAM153CP MCRIP2 TDG REPS1 AC027514.2 FTSJ3 GNAZ TM7SF3 ENSG00000280379 AMACR SLC10A2 RPS28 SMTNL2
OXR1 HSD11B1-AS1 LOC105372266 PLEKHM2 ENSG00000260803 SLC39A3 MAP3K20 RMND5B AC068492.1 ENSG00000277511 ENSG00000235045 ZNF562 ANKRD33B SIRT2 ENSG00000224584 RAB43 FAM133GP TSPAN7 UBXN10 AC061709.2 LOC644746 PPP1R12A-AS1 TAF5 AC009229.2 SNN
PLCL1 AC010468.2 LOC124904585 UBXN2A ENSG00000229032 MAPKAPK2 GZF1 AC084018.2 AP000793.1 DHX32 THAP9 AL121768.1 ENSG00000249520 AP000355.1 CASTOR2 RPL17P45 TAS2R6P LHFPL6 SRSF10 VAV3-AS1 ARRDC4 AL590133.1 Z93403.1 RNA5SP532 PARP9
OR10R3P TCP11X3P FDX1 FGF5 AC021016.3 CMPK2 ARHGAP8 TUBA8 MIR3973 ENSG00000262481 ENSG00000236190 RNU6-782P TRDV2 AHNAK NIFKP9 PAK4 DDX21 AC073569.3 TMEM161B SMIM20 AC090229.1 CLSTN1 ZDHHC8 RN7SL803P EEF1G
CA11 ENSG00000240063 ENSG00000235040 ENSG00000214145 NOXO1 ENSG00000250721 WAPL SNORD1B AC091180.3 RBM10 PPP2R5A MEIS2 ENSG00000231154 EGLN3 PAFAH1B2 AC004817.3 FOXR1 CCRL2 PML CHURC1-FNTB MIR5691 THAP10 AL133299.1 SLC25A34 THOC7
AC134682.1 ALOX12 AC008972.1 MAT1A SYCE1L ODR4 ZFYVE19 RN7SL430P ENSG00000261130 C5 ENSG00000234881 LINC02175 PSTPIP2 PROX1-AS1 AL606760.2 NCBP3 RHOBTB2-AS1 S1PR1 SAXO1 AMMECR1 ENSG00000250678 LINC02840 ENSG00000256969 ENSG00000234142 ENSG00000276897
STXBP2 ENSG00000235819 RNU6-862P ZNF461 RPLP0P2 SLC30A5 KIF2B AL513321.2 H4C1 SPTLC1P1 ENSG00000274086 ELN ATP6V0CP3 ZNF669 LOC124902827 PTP4A1P5 UBE3C SCX ENSG00000255358 AP002802.1 RAPGEF2 NSUN6 AC026803.2 USP20 AC007193.2
KCND3-AS1 AC112219.1 TRBV5-6 ENSG00000237631 ENSG00000254893 CEMIP ENSG00000225183 ENSG00000232535 RBM27-POU4F3 ENSG00000213561 AC010997.5 ENSG00000225842 ENSG00000271429 TEPSIN SLMAP ENSG00000271240 RPL23AP5 XRRA1 LINC02889 EVA1B LOC100129078 MIPOL1 ATXN2-AS AC078980.1 LOC107985645
UBE2C SLC25A25 DNAL4 C1orf174 MEF2A TNNT2 GSTO1 NCBP2 DNAJC25-GNG10 PRKY AIMP2 BTG2-DT MIR5087 GFOD3P TEX26-AS1 IER3 LAT2 SYPL1 MRPS5 VASP ENSG00000259950 TOMM34 ENSG00000254854 MIR933 RASL11B
DAP TADA2B TM4SF19-AS1 ARHGAP12 EFNA5 KIF5B CLTC LINC00307 GUK1 NRSN2-AS1 RAB5IF PRAME-AS CSRP3 RNU7-30P PLPP4 GJA3 ENSG00000212743 VWDE RGPD8 HAGH RNU6-657P RNF157 KLHL27 AC079943.1 TIMM50
ACTL8 DRC11L IFNA20P A2M AC114550.3 ZNF280D TBC1D9B OFD1 LOC121725015 MIR4757 ZFYVE16 ZNF79 GOLGA2P5 ENSG00000258142 HPCA MIR587 FAM53B-AS1 GTF2I AL392089.1 ENSG00000253654 TRAPPC2L RAB13 ENSG00000251342 ENSG00000140650 KEL
RRAGC-DT BTNL12P ZNF8 ZSCAN31 KATNIP CCR5 LINC02901 CRYZL1 RNA5SP39 UVSSA SLC30A4 MIR4435-2HG TRAK2 ENSG00000217825 ENSG00000260352 AP006621.2 EIPR1 FSHR LOC645967 POLR2B GRAP2 MIR4494 WDR25 SELE BLTP3B
ENSG00000223558 HVCN1 ENSG00000271600 ZNF34 AL512413.1 PABIR3 CDK2 OR2AF1P RNU7-43P ENSG00000237017 PRH1 MTCH2P2 MTCYBP17 PCDHB9 Z83851.2 ENSG00000249084 MAP6D1 BACE2 MED12 LINC01641 AC092818.1 HS3ST3A1 DDX18P3 PEX10 TMEM126B
ENSG00000269584 ENSG00000226441 PNPLA1 WWTR1 AC100847.1 MORC2-AS1 ENSG00000183514 CCDC91 HEATR5A TM4SF4 ODAD2 SPCS1 SOX21 ENSG00000225613 TRIM8 RNU6-352P TIPE1 LINC02722 POGLUT3 ST3GAL3-AS1 PUM3 ENSG00000262810 ASB8 DCLRE1C LOC124901051
GNPTAB LHFPL5 FAIM GSAP KLKB1 RUMY2 TIPIN LINC01089 AL049648.1 ENSG00000271888 RNA5SP186 AC087222.1 ZNF467 GOLGA7 AL354836.1 SNORD45C CSPG5 AC016813.1 MIR6504 EGLN2 SIN3A AGPAT5 EMCN SNHG26 ENSG00000279863
MMP28 ENSG00000250299 XRCC6P2 ENSG00000236741 CYP27C1 PIH1D1 PTRHD1 ENSG00000225551 RPL6P3 RN7SKP172 AC068759.1 ACSBG2 LINC02724 ERRFI1 NFKBIB RPL29P34 GSTA12P POLA1 PEDS1 FBXO38 KLK5 TMED7 NUF2 BLOC1S6 RNVU1-2A
AL136307.1 COL6A1 GLI4 ABRACL SARM1 SART1 STX17 MT-CO2 AJUBA SELENOOLP TMEM248 SNORD42B Y_RNA NOL3 TLX1 CREB1 TOMM40 SERPINB5 CYP2D6 AL023803.2 ENSG00000257062 AC062037.2 DNAJC25 TTC9B ENSG00000248861
NDUFB5 ENSG00000239736 KIAA1549 RNA5SP40 AC005726.3 ENSG00000253887 ENSG00000260806 TRBV8-1 AC006305.1 ENSG00000276116 ENSG00000225710 ENSG00000227383 TLCD3A ENSG00000229862 TNIK AC079322.1 LSMEM1 AC007029.1 KLK8 AC093763.1 TRPV3 PEX5L-AS2 LINC01336 PDZD9 ENSG00000249056
AC009093.6 ENSG00000249669 ENSG00000126861 AC015853.2 CHORDC1 DPP9 RNA5SP309 CDCA2 TMEM256 ENSG00000245958 FLT4 LEMD2 PIP4K2C ENSG00000227262 AAGAB IPO5 PWP1 APLN SAR1B ENSG00000255469 AL022724.2 HYPK AC009120.2 ACOT2 AC025822.2
SMS NHLRC4 TRAJ37 AC008572.1 EEIG2 SEMA6D KMT2A RFC2 RN7SL338P AL138831.2 MIR548H1 RN7SKP11 EFCAB6 PRKAR1B GNL3 RPL27 CAPN1-AS1 ZNF418 NRDC RPL7AP52 AL359232.1 SNORD115-1 LARS2 ENSG00000254373 SAP18
AL050320.1 ZNF232 PCBP1 FBXW5 CFAP144P1 TCTN1 RTRAF ALS2 PPP1R9A KDM6A MIR3190 SAXO2 NXF1 SUSD5 BCL3 LONP2 ENSA POLA2 FAM222A GZMH CDRT15L2 HNRNPLL ENSG00000064489 PDE5A ENSG00000242001
RPS10P2 RBMS3 DBR1 PDE7B-AS1 ACOT13 AGFG1 RNA5SP159 AC127540.1 CSN3 MIR4452 HDHD2 LINC00240 RPL13AP20 ATP2B2-IT1 Z97205.1 SP140L AC021192.1 PCNX4 CLDN16 TRAJ57 USP34 SLF1 LOC100421527 PTBP2 PKHD1L1
ENSG00000248569 AC010336.3 PRP4K KCNN4 ENSG00000279701 ENSG00000232879 FAM222A-AS1 TFB2M SPCS3 XAF1 ARHGEF11 ARL14EP TKT ENSG00000269921 ENSG00000223475 SPSB3 ZNF559 GPR132 LINC01772 CYSTM1 AC068792.1 SOD3 ZNF821 RN7SL728P CABP1
ENSG00000270954 RNU6-103P ARID3A RPL27P6 DPP3 LETM1 IGHV1-24 ZNF473CR TBC1D8-AS1 ATXN7L2 YWHAH-AS1 RN7SKP127 PSAP LOC124900296 GID8 CLK2 ENSG00000253013 SUPT7L WT1 EIF5B AC016737.2 MTCO3P20 LZIC AC087623.3 GJB7
LARP4B KHDC1 AL049552.1 OLMALINC ENSG00000200570 NOXA1 ENO1P3 UAP1 PGM1 PPP2R1B TLL2 AC020913.3 NNMT RANBP2 SLC7A5 LOC388282 ATN1 EDC3 NIPA1 ENSG00000213526 ATAD1 HRH3 RNA5SP397 DNAAF1 AD001527.1
U7 MIR486-1 LHX9 ENSG00000271272 ENSG00000231567 AARS2 KCNK12 DAXX NALCN TSNAX SH2D1A NELL2 SMIM13 CAMKK1 ENSG00000237074 EPC2 ENSG00000261617 POPDC2 HDHD5-AS1 DAZL CEP63 PDE7A TAS2R8 WARS2-AS1 GANC
ENSG00000248591 APOOL RNU6-781P MIDEAS-AS1 SETD1A YTHDC2 CARD8 ENSG00000280303 GNL3L SNORD23 COPS6 KRT13 ENSG00000259669 DENND4A VPS26A OVCA2 LINC02052 AC113386.1 STT3A SON WWP1-AS1 ISY1-RAB43 ENSG00000257645 NDUFV2-AS1 FCRLB
NAV2 AC008494.2 ENSG00000237428 FSTL5 ENSG00000271378 AC107029.2 MAP1LC3B CTHRC1 RTF1 MROH2B PNMA6F THY1 FBXO45 CD24 ZRANB1 TMEM38A ENSG00000279363 SCD ENSG00000227775 KLHL40 ENSG00000249738 MIR4458HG GORAB-AS1 CASP1 BANK1
LINC03143 CSN1S1 ENSG00000243915 LINC02015 ENSG00000224547 TMEM219 MTR ZNF551 EHD3 EFNA3 C19orf47 SPINT3 TRPT1 WARS1 ENSG00000280067 ZNF470-DT BDH2 SUPT6H OR7E2P SNORA44 NDUFB6 TAPT1-AS1 AP001267.1 CELF4 TMEM87B
DEF6 WHR1 ROBO2 DUS3L ENSG00000230185 SYNCRIP C16orf78 AL023803.3 LINC01348 UBA6 ENSG00000271477 METAP1D ZNF140 ZNF391 MCOLN2 C4orf33 IRF8 PSD XPO1 CFAP144 CALHM4 UBQLN4 CYYR1-AS1 ENSG00000230956 LOC101928093
CXCR4 AL512598.1 RPL21P52 ENSG00000254183 FNBP1L MYH8 SIK2 PKP4-AS1 AC099541.1 DNAJC4 RALGPS1 MIR1269B AKAP8L KIAA1586 MIR519C FASTKD2 MIR3943 RPL6P28 TATDN1P1 LLGL2 ADM2 AC084757.4 MED24 TLE2 RBM12B
ZNF385A IL17A CDKN1C CFAP58-DT ENSG00000232230 CXCL6 SATL1 LINC03011 RNU7-2P PLD2 C2orf68 GRID2IP SV2B BRD7 INTS12 ENSG00000266844 CELF2 ZNF268 ENSG00000232185 TRMT1 IFNW1 CDHR2 SLC22A16 TEX9 AC026191.1
AC019131.1 BTLA ENSG00000272663 EGOT ENSG00000248696 LOC105371956 DENND4C AC005726.2 ENSG00000232298 SCNN1A WDR86 TRIM33 ZKSCAN5 ENSG00000255427 ZNF646 PRDX6 SPEN MIR583HG LINC01572 ENSG00000267416 ZC3H3 NEXN SEC31B ENSG00000243193 PCDHB8
AGBL4 NACAD FAM161B CYTH2 DYM LINC03146 ENSG00000234927 WIPF1 RREB1 ENSG00000237892 ENSG00000183239 MT-TV SCYL2 LOC105375115 MTCP1 RN7SL101P MRPS33 ENSG00000203761 METTL14-DT RNU6-1284P SYT1 CSTB CDH24 CR2 MME
ZNF571 SNX30-DT RNU6-1276P ENSG00000226862 PTGER2 SNORD63 BTBD19 PCDHA12 AC113189.3 ZFP62 COX16 NUDT9 MIR455 RPSAP57 ZSCAN20 BYSL AXL CDAN1 MIR4301 SMAD1-AS1 CLBA1 ENSG00000259788 HMBS PEX19 RN7SL210P
SCN1B SNORD61 TRUB1 SLC2A9-AS1 MLST8 GRN KCNQ5-AS1 STX18-AS1 FCHO1 ENSG00000255780 GPR20 VCPKMT RNA5SP483 CRIM1 ENSG00000201600 AL020997.2 MGAT4C MUC12 AL355297.2 EMID1 PDE7B LOC124900558 LINC03066 ENSG00000275871 RPL8
DHRS12 ANKRD46 ENSG00000279986 GPAA1 MIR4685 C8G LRRC7 GRIA2 ENSG00000240180 EPHB1 ENSG00000182621 GORASP1 LOC102723834 EGFL7 ENSG00000279673 CMA1 AL353708.3 ENSG00000261220 PRKG1-AS1 MAPK1IP1L TMPRSS11B DUSP23 RN7SL213P CFD LINC01093
HAUS5 CTDP1 CPEB1-AS1 SPTLC1 ZC3HAV1 MIR4525 DENND3-AS1 Z82244.2 ENSG00000235424 LOC124903784 TMED1 PFN1 ENSG00000270776 G2E3-AS1 DENND2B WRNIP1 ENSG00000237923 NXT2 OR13A1 AKT1S1 ENSG00000231404 SF3B4 ENSG00000259195 SATB2-AS1 ZFP36
CTAGE14P LINC00173 CPAP AF131216.4 SYT7 COL25A1-DT AL356961.1 ERBB4 LOC124902062 SLC35E2B SAILR CEP128 ENSG00000272269 PITX1-AS1 RNU6-56P AL356488.2 TRIM37 AP001610.3 ENSG00000279655 ZNF444 ENSG00000203498 EXOSC10 HAS2-AS1 ENSG00000279337 ENSG00000281613
LINC01097 A1BG RNU6-573P KCNQ1OT1 ENSG00000258569 AC051619.8 CPLX2 CLIC4 AL132875.2 TPM4 AL513314.1 CEP120 ENSG00000279735 LOC124900435 LINC03021 ENSG00000271727 BRD9 MAK16 ERH POT1 MT-TD PERP ENSG00000240875 RPS12P29 RTN4RL1
PIM2 MYOZ3 IQCF3 FAM107B SREBF1 MSL3 MAPT-IT1 TMT1A RPL27AP3 ENSG00000231027 DYNC2I2 ENSG00000270605 AC091185.1 MIR580 ENSG00000243583 VPS26B S100A9 MYH2 PLXNA3 ABCD2 SEC23A-AS1 PUS10 MIR7973-1 SLC19A2 AP001160.3
ARG2 ZNF622 RPS7P1 TEKT5 CSF2RA SNORC LOC112268270 KDM3B ST7-AS1 LINC00926 ENSG00000243609 SGO2 CD28 STOX1 LPAR1 SDHAF3 OGG1 RNU6-431P M1AP PTPRQ PXYLP1 LURAP1 PKIG AC132872.2 RSPH3
ZHX1 AUNIP LINC02863 RNU6-861P CRYM PLBD2 AKT2 ENSG00000224570 STAB2 PPFIA3 MAP3K11 GLTC1 AC099753.1 ENSG00000260170 LOC124900562 BX284656.1 CFLAR STX3 NR1I2 ENSG00000250651 ENSG00000244061 AC091043.1 ENSG00000271855 ADAM18 AC006270.1
DMKN ACTN3 ENSG00000229201 ACTR1B MGRN1 AC068389.2 AC017002.1 FBXL5 KLK11 ENSG00000257327 NDUFA13 PRKRA AC073987.1 U47924.3 RNU7-27P RFC3P1 ENSG00000226510 ANKRD16 ENSG00000228590 AC012574.1 LOC122526780 U62317.2 AK9 KIF20A TLR1
